Organism: Mus musculus
Source: MSigDB 2026.2.Mm, Mammalian Phenotype Ontology

Members (6):
Ank2 Chd7 Ephb1 Maz Qprt Trim67

Set: MP_DECREASED_BRAIN_INTERNAL_CAPSULE_SIZE
reduced size of the area of white matter in the brain that lies between the lenticular and caudate nuclei, and contains a group of myelinated ascending and descending axonal fiber tracts that connects the cerebral cortex to the brain stem and spinal cord
Exact source: MP:0012462
